GO term: mononuclear cell migration
Species: Macaca mulatta
Database: Gene Ontology annotations
Description: The movement of a mononuclear cell within or between different tissues and organs of the body.
Identifier: GO:0071674
Parent terms: is a leukocyte migration
Child terms with annotated genes: monocyte chemotaxis (15); monocyte extravasation (4); dendritic cell migration (11); lymphocyte migration (33); macrophage migration (8)
Aspect: biological process
Evidence codes: IEA electronic annotation

Genes annotated directly (1):
- LGALS3 (galectin 3): involved in, IEA

Further genes annotated to more specific terms (60):
- CCR2 (C-C motif chemokine receptor 2)
- CCL26 (C-C motif chemokine ligand 26)
- CADM1 (cell adhesion molecule 1)
- CCR6 (C-C motif chemokine receptor 6)
- CCL19 (C-C motif chemokine ligand 19)
- PF4 (platelet factor 4)
- CXCL13 (C-X-C motif chemokine ligand 13)
- EPS8 (EGFR pathway substrate 8, signaling adaptor)
- GPR15 (G protein-coupled receptor 15)
- GAS6 (growth arrest specific 6)
- CCR1 (C-C motif chemokine receptor 1)
- CXCL11 (C-X-C motif chemokine ligand 11)
- CALCA (calcitonin related polypeptide alpha)
- LOC106995376 (CD99 antigen)
- GATA3 (GATA binding protein 3)
- JAML (junction adhesion molecule like)
- PDGFB (platelet derived growth factor subunit B)
- EDN2 (endothelin 2)
- CYP7B1 (cytochrome P450 family 7 subfamily B member 1)
- ANXA1 (annexin A1)
- CD209 (CD209 molecule)
- SLC12A2 (solute carrier family 12 member 2)
- EDNRB (endothelin receptor type B)
- TRPM4 (transient receptor potential cation channel subfamily M member 4)
- CTSG (cathepsin G)
- CXCR1 (C-X-C motif chemokine receptor 1)
- GPR25 (G protein-coupled receptor 25)
- AZU1 (azurocidin 1)
- XG (Xg glycoprotein)
- ITGAL (integrin subunit alpha L)
- PTPRO (protein tyrosine phosphatase receptor type O)
- CXCL10 (C-X-C motif chemokine ligand 10)
- CXCL16 (C-X-C motif chemokine ligand 16)
- ICAM2 (intercellular adhesion molecule 2)
- TNFSF11 (TNF superfamily member 11)
- CCR7 (C-C motif chemokine receptor 7)
- TAFA4 (TAFA chemokine like family member 4)
- GPR183 (G protein-coupled receptor 183)
- CORO1C (coronin 1C)
- PECAM1 (platelet and endothelial cell adhesion molecule 1)
- ALOX5 (arachidonate 5-lipoxygenase)
- CCL21 (C-C motif chemokine ligand 21)
- GPR35 (G protein-coupled receptor 35)
- CD99 (CD99 molecule)
- HSD3B7 (hydroxy-delta-5-steroid dehydrogenase, 3 beta- and steroid delta-isomerase 7)
- F11R (F11 receptor)
- WNK1 (WNK lysine deficient protein kinase 1)
- PLEC (plectin)
- CH25H (cholesterol 25-hydroxylase)
- CXCR2 (C-X-C motif chemokine receptor 2)
- CXCL17 (C-X-C motif chemokine ligand 17)
- TBX21 (T-box transcription factor 21)
- ARTN (artemin)
- MSN (moesin)
- FLT1 (fms related receptor tyrosine kinase 1)
- MSMP (microseminoprotein, prostate associated)
- GNAI1 (G protein subunit alpha i1)
- S1PR1 (sphingosine-1-phosphate receptor 1)
- CRTAM (cytotoxic and regulatory T cell molecule)
- CCL3 (chemokine (C-C motif) ligand 3)
